# Myofibroblast Cell Of ureter - Ureter

Organism: Homo sapiens
Source: Enrichr library HuBMAP ASCTplusB augmented 2022
Set type: marker genes of a cell type
Resource: https://hubmapconsortium.github.io/ccf-asct-reporter/

Genes (103):
RP11-291O7.1 RP11-288D15.1 RP11-271C24.3 RP11-281O15.2 RP11-285A15.1 RP11-274B21.4 RP11-293B20.2 RP11-289I10.2 RP11-286H14.2 TNC RP11-281H11.2 RP11-287J9.1 RP11-293D9.2 RP11-294C11.11 RP11-287D1.3 RP11-287F9.1 RP11-294C11.3 RP11-283C24.2 RP11-288G3.4 RP11-270M14.1 RP11-291C6.1 RP11-270C12.3 RP11-285M22.2 RP11-289K10.1 RP11-292K15.1
RP11-281J9.1 RP11-28B23.1 RP11-290L7.5 RP11-293K19.1 RP11-270F18.2 RP11-271K11.1 RP11-274B21.3 RP11-291H24.1 RP11-28O3.1 RP11-292I17.1 RP11-291L22.9 RP11-271K11.6 RP11-272P10.3 RP11-281O15.7 RP11-293I14.2 RP11-292B8.2 RP11-272J7.6 RP11-274E6.1 RP11-274B21.5 RP11-274B18.3 RP11-281B1.2 RP11-286H14.4 RP11-290L1.6 RP11-274E7.1 RP11-294C11.1
RP11-288E14.2 RP11-272L13.4 RP11-290L7.3 RP11-290L1.7 RP11-286H14.1 RP11-284L19.1 RP11-272G22.1 RP11-282M16.1 RP11-288C17.1 RP11-288K12.1 RP11-288G3.3 RP11-270B14.1 RP11-286N22.8 RP11-293B7.1 RP11-292K15.2 RP11-274B21.13 RP11-284B18.3 RP11-272L13.2 RP11-270L13.1 RP11-274B21.2 RP11-284H12.1 RP11-288H12.3 RP11-281O15.5 RP11-272G22.2 RP11-293G6__B.8
RP11-288C17.3 RP11-273P3.1 RP11-272M24.2 STC1 RP11-291L19.1 RP11-290I21.2 RP11-289A15.1 RP11-274E7.2 RP11-290P14.2 RP11-272G22.3 RP11-290L1.4 RP11-28P17.3 RP11-294C11.10 RP11-286B5.1 RP11-289I10.3 RP11-274J15.2 RP11-282M24.1 RP11-293A21.2 RP11-274B21.1 RP11-274B21.12 MFAP4 RP11-289E15.1 RP11-281P11.1 RP11-271K11.5 RP11-293F5.8
RP11-290D2.5 RP11-290H9.2 RP11-290O12.1
